Organism: Rattus norvegicus
Source: Reactome, Enrichment Map gene sets
Note: members projected from human orthologs

Genes (58):
Arhgap1, Arhgap17, Arhgap21, Arhgap26, Arhgap32, Arhgap33, Arhgap35, Arhgap5, Arhgef7, Arhgef9, Arl13b, Cav1, Cdc42, Cdc42bpa, Cdc42bpb, Cdc42ep1, Cdc42ep2, Cdc42ep3, Cdc42ep4, Cftr, Cpne8, Depdc1b, Diaph3, Dlc1, Fnbp1,
Gfod1, Git1, Git2, Gja1, Gopc, Iqgap1, Iqgap3, Itsn1, Jup, Lamtor1, Mpp7, Obscn, Ophn1, Pak1, Pak2, Pak4, Plekhg3, Prex1, Rab7a, Rhoq, Scrib, Slc1a5, Slc4a7, Snap23, Srgap2,
Steap3, Stom, Syde1, Tfrc, Trip10, Vamp3, Vangl1, Wwp2

Pathway: RHOQ GTPase cycle
Identifier: R-RNO-9013406.1
